Organism: Homo sapiens
Source: miEAA, miRTarBase mature

microRNAs (18):
hsa-miR-1538 hsa-miR-26b-5p hsa-miR-555 hsa-miR-4747-3p hsa-miR-324-5p hsa-miR-663a hsa-miR-4745-3p hsa-miR-6881-5p hsa-miR-4747-5p hsa-miR-5196-5p hsa-miR-615-3p hsa-miR-1908-5p hsa-miR-6126 hsa-miR-26a-5p hsa-miR-6787-5p hsa-miR-3622b-5p hsa-miR-6820-5p hsa-miR-4493

microRNA set: NKX2-5
